GO term: lysozyme activity
Species: Danio rerio
Database: Gene Ontology annotations
Description: Catalysis of the hydrolysis of the beta-(1->4) linkages between N-acetylmuramic acid and N-acetyl-D-glucosamine residues in a peptidoglycan.
Identifier: GO:0003796
Synonyms: 1,4-N-acetylmuramidase activity; mucopeptide glucohydrolase activity; mucopeptide N-acetylmuramoylhydrolase activity; muramidase activity; N,O-diacetylmuramidase activity
Parent terms: is a hydrolase activity, hydrolyzing O-glycosyl compounds; is a peptidoglycan muralytic activity
Aspect: molecular function
Evidence codes: IBA biological aspect of ancestor; IEA electronic annotation

Genes annotated directly (2):
- lygl2 (lysozyme g-like 2): enables, IEA; IBA
- wu:fj19g03 (wu:fj19g03): enables, IEA
